microRNA set: THAP6
Species: Homo sapiens
Database: miEAA, NPInter precursor

microRNAs (2):
- hsa-mir-29c
- hsa-mir-6766
